# ubiquitin

Organism: Homo sapiens
Source: Harmonizome dataset GeneRIF Biological Term Annotations
Set type: biological term
Association: gene-biological term associations from literature-supported statements describing functions of genes
Measurement: association by literature curation

Acting as an indicator or marker to facilitate recognition by other molecules in the cell. Recognition of the tag, which can be covalently attached to the target molecule, may result in modification, sequestration, transport or degradation of the molecule in question. (Gene Ontology, GO_0031386)

Genes (658):
CASP8, KBTBD13, ERBB3, RPS6KB2, RECQL4, TAL1, VPS18, SMURF2, MEX3C, RIGI, MYCN, FBXW5, SUGT1, BORA, MCRS1, NEWENTRY, TRIM23, RAD18, GPS1, XPA, EEF1A2, TRIP12, IRF8, TP53BP1, RACK1,
SGK1, CSNK1G1, CD83, RNF2, BMI1, HERC2, NFKB1, POLI, CKS1B, KCNIP1, RNF181, MED8, MAPT, LATS1, GOPC, UBB, PTTG1, TRAF7, RAG1, FBXO4, CDT1, CUL3, NDFIP1, HSPA8, EGR2,
CFTR, RNF139, PARK7, RNF185, CDK1, GHR, HTRA2, PCGF2, ARRB1, ZWINT, TRIM21, FBXO22, RNF126, NPLOC4, PKD1, KMT2A, APOBEC3C, BABAM1, MAP3K7, CASP3, RNF213, IGF1, USP4, JUN, USP30,
CDC14A, RB1, TRAF6, TNF, ELK1, PTPRJ, ING4, H2BC21, CCNB1IP1, NUB1, RPN2, ANAPC2, PCNP, POLH, RNF144B, RNF20, UBE2E1, UFD1, SP100, KCNH2, DIAPH3, KLK6, CEBPD, DIABLO, RNF8,
FZR1, CXCL12, USP16, CBLL2, CASP2, RNF216, MAFA, CRYAB, DLX5, GSK3B, NPM1, NSMCE2, EPM2A, TNKS, TRIM36, UBQLN1, ETV4, GADD45A, ARID1A, SIAH1, SOCS1, NUAK1, TNFRSF1A, TNKS2, CUL7,
ERBB2, RPS27A, SOCS6, ABRAXAS1, TEAD1, UIMC1, MDM4, TAX1BP1, DICER1, POLD1, ADRA2A, HSF2, TRIM17, SPTA1, MET, AXIN2, IL10RA, NFE2, BIRC7, DEPTOR, KLF5, GAN, TARDBP, POLR2A, AKAP6,
CUL4A, RUNX1, RIPK2, ZNRF1, OTUB1, TRPV4, PLK1, NPRL2, FOXO3, RYK, SLC6A3, YOD1, ITCH, DDB2, CUL4B, GNL3, BAG5, TTK, SLC26A4, KDR, PSMD14, TSG101, CASP6, UBE2D1, PPARGC1A,
RNF40, DDB1, RNF13, BAP1, MAGEA6, RAD23A, ABTB1, TRIM63, RTN4, WNK4, PJA1, TANK, NEDD4, CTNNB1, IRF7, SMARCC1, FBXW8, SQSTM1, TRIM69, CBX5, PDPK1, ZNRF2, HIF1A, FLT3, STAT3,
CDH1, NTRK1, SCNN1G, INSIG1, SNCA, KEAP1, LMNA, SEPTIN4, TOLLIP, CD28, STAM, H2AC20, MAPK3, SIAH2, STAM2, UBE2G2, AKT1, XIAP, IFI16, RHO, HSD11B1, MDC1, ARID3A, KLHL20, GRN,
FAF1, ZNF350, TOB1, XPC, PRDX3, SCNN1A, RNF31, CLN6, MYLIP, DYRK2, MFN1, PINK1, PTPA, UBE2S, BECN1, STAMBP, USP36, CUL2, SMC6, PLK2, SHMT1, CD99, TOPORS, PELI2, IGF2R,
NQO1, SRC, MIR182, COPS8, IRS1, DCAF1, DNAJB12, IRAK1, GGA3, RASSF5, TNIP1, TRIM5, DLC1, TOR1A, MIB1, CYLD, CBL, RAC1, CHFR, USP10, RAP1B, LRR1, STAP2, KLF10, IL1A,
MGRN1, TOP2A, NOD2, TERT, ASB11, STUB1, AIMP2, DOT1L, TRIM32, TNK2, MORF4, KLHL2, PHOX2B, ATXN1, DET1, H2AX, CSNK2B, PRKAA1, RABGEF1, MID1, RPL6, FBXW7, MAPK8, RNF135, RIPK1,
UBA1, PLXNB1, EPHB1, TGFB1I1, UCHL3, USP15, FCER1G, PIAS3, CDC34, VPS36, NFE2L2, DTL, RNF169, USP18, UBE4B, CHMP1A, MIR200C, UBE3B, NDFIP2, SKI, H2AC18, UBR1, UBC, NEDD4L, UBE2V1,
CUL9, COPS5, UBASH3A, PPP2CA, SLX4, SUMO2, JAK1, FEZ1, TRIM50, FASLG, COP1, ZEB2, COMMD1, IGF1R, CDC25A, EPAS1, USP11, TRAF3, HSP90B1, PRAME, FBXO3, CBLB, HMOX1, RBX1, SPART,
TBK1, CENPH, STAT2, CHMP1B, BARD1, HERC5, CD82, RPS6KB1, SREBF2, IFNAR1, USP14, RCHY1, NBR1, CHMP7, TRIM22, PRKCI, ATXN3, SNAI1, UBE2L6, TRIM62, SNCAIP, MDM2, IL2, UBE3A, KLF1,
CTBP2, RNF123, IRAK4, OS9, EP300, ANAPC11, SAT2, CDC14B, CDKN1B, IL10, MTOR, RBCK1, UBA6, BRCC3, SH3KBP1, MAGEA3, TRIM16, LITAF, MAVS, RNF5, MKRN1, EGFR, USP37, STING1, MUL1,
KIR2DL4, FBXO31, TRIM37, HIF3A, TRIM14, UCHL1, NFKBIA, CAND1, MARCHF2, SIRT6, BTRC, SMAD4, BNIP1, RNF43, SUMO3, PPP1R12A, SENP2, UBE2V2, SLC38A3, SMURF1, KDM4A, AHR, LRRK2, IL1R1, RNF146,
DCUN1D1, OGDH, CCND1, CBX1, AKAP8L, EIF4E, UBA5, WWP1, HSP90AB1, IKBKG, AR, CSNK1A1, TAF1, LEF1, DCBLD2, KLHL3, TRAF4, GGA1, TRPV1, UBR5, CDC20, UBR7, EPS15, TIAM1, TRAF1,
PCNA, IKBKB, KMT2B, AP1G1, UBE2E2, LCK, PAF1, VHL, FLNA, BRCA1, USP2, PPARG, UBXN7, MAP4K1, IL17A, FOXO1, SMAD3, BACE1, AXIN1, TP53, EIF3E, TNFAIP3, PLAA, RNF38, PRNP,
AURKA, MAD2L1, CDKN2A, HINT1, HIPK2, SEL1L, DLG1, SPOP, NEDD9, CUL1, TGFBR1, UBA2, AGFG1, UBE2D2, USP25, IRF3, CCNE1, OTULIN, NUPR1, UBR3, YY1, OTUD7B, FOXM1, ZBTB35, TRAF2,
ELOB, MARCHF5, RUNX2, ESR1, PTEN, CXCR4, SCAP, NHLRC1, ASB2, RNF4, UBE2N, UBL7, FBXW10, UBR2, TYK2, PRKCD, UBE2C, AP1G2, CBFB, MAP1LC3A, CUL5, BST2, HUWE1, NGFR, ITPR1,
ISG15, WWP2, PAK1, MIR199A1, KMT5A, TLR3, USP17L2, RCE1, ERCC8, BBC3, BTG2, SUMO1, IL1B, CDKN1A, ERRFI1, FOXP3, ARHGEF7, KMT2D, SAMHD1, SMAD7, UBE2H, USP9Y, MARCHF6, ARRB2, ADRM1,
FBXO25, USP22, PEX7, CHMP3, ATM, CSNK2A2, AMBRA1, CDC42, MID2, BIRC3, ITGA3, TRIM56, USP5, HMGCR, NOD1, RNF103, TRIB2, KMT2C, PFKFB3, RNF11, TAB2, IST1, GGA2, CHEK1, RELA,
SOCS3, TRIM28, NCOR2, ECPAS, UBTD2, NUMB, ARIH2, ELOC, HSP90AA1, UHRF2, TET2, SMAD2, PSMC3, KIT, RCAN1, APEX1, TRIM11, CSNK2A1, IREB2, KITLG, USP19, MCL1, VCP, UBE2L3, PRKN,
SCNN1B, NEDD8, FGD1, MIB2, USP7, APP, RHOBTB2, MAPK6, FBXO32, BRAP, MAP4K4, PRLR, SKP2, PIN1, ATR, DBNDD1, UBA52, ERLEC1, PTK2, MAGED1, CHUK, SMAD6, WSB1, PML, XRCC6,
RHEB, APOBEC3G, UBD, HSPA4, RNF115, TRIM25, UBE2R2, RNF168, BIRC2, TSC2, NOTCH1, AMFR, KPNA1, SYVN1, FBXL4, NPC1L1, SMN1, IDE, SLC39A13, EZR, SPRY2, DTX3L, STX6, PDCD4, TRAF3IP2,
RNF128, USP8, CBLC, SKP1, PELI3, RNF7, MAP3K2, SMC5
